PMC11047590__F2
Homo sapiens, Harmonizome dataset PFOCR Pathway Figure Associations 2024

Redox regulation of immunometabolism in the polarization of microglia in DR (Pathway Figure Optical Character Recognition, )

Study: PMC11047590
Link: https://pfocr.wikipathways.org/figures/PMC11047590__F2.html
Set type: pathway
Association: protein-pathway associations extracted from figures in published literature
Measurement: association by literature curation

Genes (9):
- SOD3 (superoxide dismutase 3)
- PTEN (phosphatase and tensin homolog)
- MTOR (mechanistic target of rapamycin kinase)
- NGF (nerve growth factor)
- ICAM1 (intercellular adhesion molecule 1)
- FES (FES proto-oncogene, tyrosine kinase)
- RHEB (Ras homolog, mTORC1 binding)
- TLR4 (toll like receptor 4)
- PFKFB3 (6-phosphofructo-2-kinase/fructose-2,6-biphosphatase 3)
